Organism: Homo sapiens
Source: miEAA, miRTarBase mature

microRNAs (1):
hsa-miR-615-3p

microRNA set: ZNF837
